Relations of Homo sapiens VPS13B in curated interaction databases, through Pathway Commons

VPS13B interacts with ARL5B (BioGRID) [PMID 33961781]; ASIC5 (BioGRID) [PMID 33961781]; B3GAT1 (BioGRID) [PMID 34079125]; BAG2 (BioGRID) [PMID 33961781]; BAG5 (BioGRID) [PMID 33961781]; BET1 (IntAct/BioGRID) [PMID 29568061]; CAV1 (BioGRID) [PMID 34079125]; CHEK1 (BIND) [PMID 15735702]; CIB2 (BioGRID) [PMID 33961781]; COMMD5 (BioGRID) [PMID 33961781]; CSNK1D (IntAct/BioGRID) [PMID 28514442, 32707033, 33961781]; CSNK1E (IntAct/BioGRID) [PMID 23455922, 32707033, 33961781]; CXADR (BioGRID) [PMID 34079125]; D2HGDH (BioGRID) [PMID 33961781]; DNAJC25 (BioGRID) [PMID 33957083]; DNAJC7 (IntAct/BioGRID) [PMID 26496610, 28514442, 33957083, 33961781]; DOCK5 (IntAct/BioGRID) [PMID 28514442]; EBAG9 (BioGRID) [PMID 34079125]; EEF1AKMT3 (BioGRID) [PMID 33961781]; ELOVL5 (BioGRID) [PMID 34079125]; EMD (BioGRID) [PMID 34079125]; ERGIC2 (BioGRID) [PMID 34079125]; ESR2 (BioGRID) [PMID 29509190]; FAM177A1 (IntAct/BioGRID) [PMID 26186194, 28514442, 33961781]; FUZ (IntAct/BioGRID) [PMID 28514442].
VPS13B interacts with GJA1 (BioGRID) [PMID 34079125]; GJD3 (BioGRID) [PMID 34079125]; GOLGA2 (BioGRID) [PMID 34079125]; H1-1 (IntAct/BioGRID) [PMID 30021884]; H3-4 (IntAct/BioGRID) [PMID 30021884]; HAX1 (BioGRID) [PMID 32877691]; HNRNPL (BioGRID) [PMID 28611215]; HSPA8 (IntAct/BioGRID) [PMID 30021884]; IGHM (BioGRID) [PMID 33961781]; KCNJ2 (IntAct) [PMID 32541000]; LAMTOR1 (BioGRID) [PMID 34079125]; LGALS7 (IntAct/BioGRID) [PMID 28514442, 33961781]; LGALS7B (IntAct/BioGRID) [PMID 28514442, 33961781]; LINC01588 (BioGRID) [PMID 33961781]; LYPD4 (IntAct/BioGRID) [PMID 28514442, 33961781]; NRAS (BioGRID) [PMID 30639242]; NUP155 (BioGRID) [PMID 34079125]; PLK1 (BIND) [PMID 15766665]; PPIAL4G (BioGRID) [PMID 33961781]; RAB11A (BioGRID) [PMID 34079125]; RAB3B (BioGRID) [PMID 34079125]; RAB4A (BioGRID) [PMID 34079125]; RAB5A (BioGRID) [PMID 34079125]; RAB6B (BioGRID) [PMID 33961781]; RAB7A (BioGRID) [PMID 34432599].
VPS13B interacts with RAB9A (BioGRID) [PMID 34079125]; RAC2 (BioGRID) [PMID 31871319]; RHOA (BioGRID) [PMID 31871319]; RHOC (BioGRID) [PMID 31871319]; RHOF (BioGRID) [PMID 31871319]; RHOG (BioGRID) [PMID 31871319]; RHOH (BioGRID) [PMID 31871319]; RND2 (BioGRID) [PMID 31871319]; RNF43 (BioGRID) [PMID 34702444]; SNX20 (IntAct/BioGRID) [PMID 28514442, 33961781]; SNX21 (IntAct/BioGRID) [PMID 28514442, 33961781]; SOHLH1 (BioGRID) [PMID 33961781]; SP1 (BIND) [PMID 15574328]; SPACA1 (IntAct/BioGRID) [PMID 26186194, 28514442, 33961781]; SPEF1 (BioGRID) [PMID 33961781]; STUB1 (BioGRID) [PMID 33961781]; STX6 (BioGRID) [PMID 34079125]; STYK1 (IntAct/BioGRID) [PMID 35384245]; TGOLN2 (IntAct/BioGRID) [PMID 29568061]; TMT1A (BioGRID) [PMID 34079125]; TP53 (BIND) [PMID 15574328]; UBXN6 (BioGRID) [PMID 33961781]; USP7 (BioGRID) [PMID 36243803]; VIRMA (BioGRID) [PMID 29507755]; ZFPL1 (BioGRID) [PMID 34079125].
VPS13B interacts with ZNF252P-AS1 (BioGRID) [PMID 33961781]; ZRANB1 (BioGRID) [PMID 35944360].